Disease: cytomegalovirus retinitis
Species: Homo sapiens
Database: Alliance of Genome Resources disease annotations
Description: A retinitis that has material basis in Cytomegalovirus.
Identifier: DOID:0080160
Synonyms: CMV retinitis; cytomegaloviral retinitis
Parent terms: is a retinitis; is a Viral Eye Infections; is a Cytomegalovirus Infections
Evidence codes: IAGP association of genotype and phenotype

Associated genes (1):
- HLA-B (major histocompatibility complex, class I, B): implicated, IAGP PMID:11564593
